microRNA set: apical protein localization (GO:0045176)
Species: Gallus gallus
Database: miEAA, GO Annotations indirect mature

microRNAs (1):
- gga-miR-221-3p
